resistance to chemicals: increased (papulacandin B)
Saccharomyces cerevisiae S288C, Saccharomyces Genome Database phenotype annotations

Parent terms: is a resistance to chemicals: increased

Genes whose perturbation gives this phenotype (2):
- PTK2 (protein kinase PTK2): null, classical genetics PMID:18628907
- TRM11 (tRNA (guanine-N2-)-methyltransferase): null, classical genetics PMID:18628907
